ubiquitin protein ligase binding
Candida dubliniensis CD36, Gene Ontology annotations

Binding to a ubiquitin protein ligase enzyme, any of the E3 proteins.

Identifier: GO:0031625
Synonyms: ubiquitin ligase binding
Parent terms: is a ubiquitin-like protein ligase binding
Aspect: molecular function
Evidence codes: IEA electronic annotation

Genes annotated directly: enables, IEA (4):
- CDC53 (cullin)
- CD36_25510 (cullin)
- CD36_86780 (anaphase promoting complex subunit 2)
- RTT101 (cullin)
